Organism: Homo sapiens
Source: miEAA, GO Annotations indirect mature

microRNAs (1):
hsa-miR-1-3p

microRNA set: dopamine biosynthetic process from tyrosine (GO:0006585)
